Relations of Saccharomyces cerevisiae POP2 in curated interaction databases, through Pathway Commons

POP2 interacts with CCR4 (IntAct/BioGRID) [PMID 7791755, 9311989, 9463387, 9504907, 10490603, 11113136 and 15 more]; CCT2 (IntAct) [PMID 19536198]; DCP1 (IntAct/BioGRID) [PMID 11780629]; DEF1 (IntAct/BioGRID) [PMID 18467557]; HRP1 (BioGRID) [PMID 21464899]; NAB2 (BioGRID) [PMID 21464899]; NOT3 (IntAct/BioGRID) [PMID 9463387, 10490603, 18467557]; PAB1 (BioGRID) [PMID 17766253]; POP1 (BioGRID) [PMID 10209119]; RPL27A (IntAct) [PMID 16429126]; SSA1 (IntAct) [PMID 19536198]; SSA2 (IntAct) [PMID 16429126, 19536198]; TCP1 (IntAct/BioGRID) [PMID 16554755, 19536198].
POP2 is affected by magnesium(2+) (IntAct) [PMID 14681455, 15196896].
POP2 is in a complex with CCR4 (IntAct) [PMID 14681455, 15196896]; NOT3 (IntAct) [PMID 14681455, 15196896].